# Childhood encephalopathy due to thiamine pyrophosphokinase deficiency ORPHA:293955

Organism: Homo sapiens
Source: Enrichr library Orphanet Augmented 2021
Set type: genes associated with a disease
Resource: http://www.orphadata.org/

Genes (101):
- SELL (selectin L)
- SLAMF1 (signaling lymphocytic activation molecule family member 1)
- EVI2A (ecotropic viral integration site 2A)
- GBP5 (guanylate binding protein 5)
- CYTH4 (cytohesin 4)
- GIMAP1 (GTPase, IMAP family member 1)
- TLR1 (toll like receptor 1)
- C11orf21 (chromosome 11 open reading frame 21)
- ALOX5AP (arachidonate 5-lipoxygenase activating protein)
- SNX20 (sorting nexin 20)
- ADGRE1 (adhesion G protein-coupled receptor E1)
- TPK1 (thiamin pyrophosphokinase 1)
- VNN2 (vanin 2)
- IL12RB1 (interleukin 12 receptor subunit beta 1)
- MYO1F (myosin IF)
- CD53 (CD53 molecule)
- ITK (IL2 inducible T cell kinase)
- CARINH (colitis associated IRF1 antisense regulator of intestinal homeostasis)
- LST1 (leukocyte specific transcript 1)
- CFP (complement factor properdin)
- CTSS (cathepsin S)
- C1orf162 (chromosome 1 open reading frame 162)
- ANKRD44 (ankyrin repeat domain 44)
- DOCK8 (dedicator of cytokinesis 8)
- SASH3 (SAM and SH3 domain containing 3)
- GIMAP2 (GTPase, IMAP family member 2)
- SCIMP (SLP adaptor and CSK interacting membrane protein)
- IL2RG (interleukin 2 receptor subunit gamma)
- GPR18 (G protein-coupled receptor 18)
- GMFG (glia maturation factor gamma)
- SIGLEC10 (sialic acid binding Ig like lectin 10)
- DOK2 (docking protein 2)
- CARD8 (caspase recruitment domain family member 8)
- ARHGAP30 (Rho GTPase activating protein 30)
- NCKAP1L (NCK associated protein 1 like)
- LAT2 (linker for activation of T cells family member 2)
- CD48 (CD48 molecule)
- EVI2B (ecotropic viral integration site 2B)
- ARHGAP25 (Rho GTPase activating protein 25)
- SPN (sialophorin)
- DPEP2 (dipeptidase 2)
- CRLF3 (cytokine receptor like factor 3)
- SLAMF6 (SLAM family member 6)
- SIRPB1 (signal regulatory protein beta 1)
- LY9 (lymphocyte antigen 9)
- TNFSF8 (TNF superfamily member 8)
- GAPT (GRB2 binding adaptor protein, transmembrane)
- BIN2 (bridging integrator 2)
- SAMSN1 (SAM domain, SH3 domain and nuclear localization signals 1)
- TXK (TXK tyrosine kinase)
- TAGAP (T cell activation RhoGTPase activating protein)
- CYB5R4 (cytochrome b5 reductase 4)
- PARP15 (poly(ADP-ribose) polymerase family member 15)
- GPR141 (G protein-coupled receptor 141)
- PTPRC (protein tyrosine phosphatase receptor type C)
- LILRA2 (leukocyte immunoglobulin like receptor A2)
- KLHL6 (kelch like family member 6)
- SIGLEC9 (sialic acid binding Ig like lectin 9)
- ADGRE2 (adhesion G protein-coupled receptor E2)
- PLEK (pleckstrin)
- ITGAL (integrin subunit alpha L)
- CD226 (CD226 molecule)
- CLEC12A (C-type lectin domain family 12 member A)
- GPR132 (G protein-coupled receptor 132)
- CYTIP (cytohesin 1 interacting protein)
- GPR183 (G protein-coupled receptor 183)
- LCP2 (lymphocyte cytosolic protein 2)
- NCF1 (neutrophil cytosolic factor 1)
- GPR65 (G protein-coupled receptor 65)
- USP15 (ubiquitin specific peptidase 15)
- TNFSF13B (TNF superfamily member 13b)
- CEACAM21 (CEA cell adhesion molecule 21)
- AOAH (acyloxyacyl hydrolase)
- GAB3 (GRB2 associated binding protein 3)
- RCSD1 (RCSD domain containing 1)
- LAIR1 (leukocyte associated immunoglobulin like receptor 1)
- ARHGAP15 (Rho GTPase activating protein 15)
- PTPN7 (protein tyrosine phosphatase non-receptor type 7)
- PIK3CG (phosphatidylinositol-4,5-bisphosphate 3-kinase catalytic subunit gamma)
- JAML (junction adhesion molecule like)
- PTPN22 (protein tyrosine phosphatase non-receptor type 22)
- TRAF3IP3 (TRAF3 interacting protein 3)
- CLEC2D (C-type lectin domain family 2 member D)
- ZC3H12D (zinc finger CCCH-type containing 12D)
- IGSF6 (immunoglobulin superfamily member 6)
- CDC42SE2 (CDC42 small effector 2)
- GVINP1 (GTPase, very large interferon inducible pseudogene 1)
- HCLS1 (hematopoietic cell-specific Lyn substrate 1)
- TASL (TLR adaptor interacting with endolysosomal SLC15A4)
- MEFV (MEFV innate immunity regulator, pyrin)
- PATL2 (PAT1 homolog 2)
- CD180 (CD180 molecule)
- ARL11 (ARF like GTPase 11)
- CD84 (CD84 molecule)
- PYHIN1 (pyrin and HIN domain family member 1)
- SLFN12L (schlafen family member 12 like)
- C16orf54 (chromosome 16 open reading frame 54)
- ZBP1 (Z-DNA binding protein 1)
- TIPE2 (TNF alpha induced protein 8 like 2)
- CD244 (CD244 molecule)
- MEI1 (meiotic double-stranded break formation protein 1)
